# ZNF628 (zinc finger protein 628)

Organism: Homo sapiens
Source: ChEA3 tissue library, endocrine glands
Content: genes co-expressed with the factor in samples of this tissue

Co-expressed genes (300):
ZNF668, WRAP53, GPR176, SF3A2, UBALD2, ZNF263, TMPRSS11F, ZNF787, LRFN4, SLC9A5, TBL3, YTHDF1, FNDC11, CTU1, DNAJB12, IER5, PLEKHM2, ATF1, ABHD5, PHLDA2, LRRC8E, TICAM1, TENT4A, TNFSF9, TIMP2,
ANGPTL2, MAFG, SNAI1, DOK5, PATL1, GGN, SERTAD2, ZNF408, RARA, TOR1B, TRMT61A, CEP72, ZNF784, MEX3B, ADRB2, SATB2, DHX34, TMED7-TICAM2, HBEGF, PRNP, UBTD1, PMAIP1, ZNF8-ERVK3-1, CCDC85B, DEPDC7,
AC093616.4, RCC1, MFSD12, TNFRSF12A, TRIM62, ZNF296, CITED4, TP53TG5, NOC2L, CBX4, DOHH, DCAF15, SZRD1, TOX2, VPS18, UCN2, ZNF670, MAPRE1, TEAD4, MED26, ULBP2, LITAF, CTC-441N14.4, PIGT, SF3B4,
SMR3B, CIMAP1A, RELB, CHUK, NRARP, KCTD5, MPP3, GPANK1, NFIL3, RAB3B, SYS1, TSC22D2, PIP4P1, ELL, MAFK, DUSP3, KLHL17, GMEB2, TRIO, TGFB1, PPAN-P2RY11, PGAP6, ADAT3, TAF4, NXT1,
SACK1G, LSM14B, ZSWIM4, EMD, SQSTM1, NDOR1, RELL2, ASPHD1, RFK, ARHGAP23, AKT1S1, ELF4, SERPINB7, ZNF768, PLPP4, RAB7A, EPHA2, CEBPB, CDK5R1, SLC3A2, DAPK3, MARK4, GADD45B, SERPINB8, BAIAP2,
PROCA1, IQCJ-SCHIP1, SHB, RRAGC, SLCO4A1, AC008522.1, GCH1, NR1D1, CLPTM1, EPHB2, NLGN2, ARMC5, SH2D5, FGF2, ZBTB18, ELK1, BMS1P10, FTSJ1, VAC14, LVRN, PMEPA1, UBTD2, BUD13, ACTR5, ROM1,
SESN2, H3C6, FKBP15, BBC3, TCF3, KLF7, KDSR, RAB35, TRIM28, PSG9, AOC2, B4GALT2, NIPAL4, DKK1, BNIP3P39, TAS1R3, FASTKD5, PPP3R1, ZNF281, MMGT1, COLEC10, ZNF646, RBM14-RBM4, TBC1D22B, EIF2B5,
TRIM25, ZNF598, DDX43P1, FIBCD1, INTS15, IL13RA2, ZFYVE27, MED1, LINC00431, NAA11, GPR87, SERTAD1, TMEM222, DLX2, SLC7A5P2, IL12A, PNPLA2, EPOP, ZNF324B, OSER1, SPRY4, RELA, UBQLN4, CBL, FAM168B,
MBD1, KLF16, RP11-288C17.1, AMDHD2, HCN2, BTBD10P2, RP11-3K24.3, MMP3, MCTP1, IL24, SLC6A15, HCFC1, SPSB1, RP11-540D14.8, GPATCH3, SLC35B2, NGF, RPSAP52, CRY1, QRICH1, AFG2B, SMCR8, ABHD16B, ADORA2B, AC000078.5,
RAVER1, GDI1, ARSJ, OSBPL8, ARL14EPL, ARL8A, ERF, RP11-729L2.2, SPANXB1, STX3, SPANXC, SLU7, CPTP, KRT34, SPATA25, CEP295NL, TXLNG, MTF1, ADNP2, LRTM3, KLHL38, CTD-2010I16.1, SIRT6, MAGEB1, LIMA1,
PPP1R18, RPL4, ZNF474, HRCT1, CCR10, PLAGL2, AJAP1, SPANXD, MIER2, MAD2L2, CLDN14, MID1, ALOXE3, ANKRD33B, RNF39, A4GALT, GBA1, ZBTB21, ANKRD33, ATG2A, CH17-260O16.1, CSN3, FOXD1, SRFBP1, SLC38A2,
AC141586.5, GNPDA1, STK35, LA16C-60H5.7, FOXA1, SIX4, CNTF, RP11-697E23.1, POLR3D, PALM2AKAP2, SPINDOC, DMRTA1, ANKRD34A, U2AF2, PIM3, ZNF280A, OR4Q1P, FTH1P15, RMND5A, MYEOV, TLCD3A, PPTC7, H2AC10P, ZNF823, AKIRIN2
